Organism: Gallus gallus
Source: Gene Ontology annotations
Aspect: biological process
Evidence codes: IEA electronic annotation; ISS sequence or structural similarity

Genes annotated directly (2):
- LHX1 (LIM homeobox 1): involved in, ISS
- TCF21 (transcription factor 21): involved in, ISS

Genes annotated directly: involved in, IEA (10):
SMAD6, ARG2, CER1, SMAD5, BMP7, SFRP1, OSR1, EPCAM, SIM1, SLIT2

Further genes annotated to more specific terms (17):
BMP2, HS3ST3A1, GATA3, SOX9, NOG, GPC3, WT1, GREM1, PAX2, FGF1, FOXJ1, WNT11, TMEM59L, GDNF, HES1, BMP4, KIF26B

GO term: ureteric bud development
The process whose specific outcome is the progression of the ureteric bud over time, from its formation to the mature structure.
Identifier: GO:0001657
Parent terms: is a mesonephric tubule development
Child terms with annotated genes: metanephric part of ureteric bud development (1); ureteric bud morphogenesis (16); mesenchymal cell proliferation involved in ureteric bud development (2)
